# Metaphyseal chondromatosis of ulna

Organism: Homo sapiens
Source: Human Phenotype Ontology gene annotations

Genes with this phenotype in their diseases (1):
- IDH1 (isocitrate dehydrogenase (NADP(+)) 1): Metaphyseal chondromatosis with D-2-hydroxyglutaric aciduria (ORPHA:99646, frequent)

Identifier: HP:0030297
Parent terms: is a Metaphyseal enchondromatosis
